Set: MZ2-MEL
Species: Homo sapiens
Database: Harmonizome dataset COSMIC Cell Line Gene Mutation Profiles
Set type: cell line
Association: gene-cell line associations by mutation of gene in cell line
Measurement: gene mutation by data aggregation

Genes (512):
ABCC2 ABHD1 ACP6 ACSF3 ACSS3 ACTBL2 ACTL9 ADAM20 ADAM28 ADAMTS18 ADAMTS6 ADAMTS9 ADAMTSL2 ADCY3 ADCYAP1R1 ADD2 ADGRD1 ADGRE1 AHNAK AHNAK2 AIFM3 AKR1C1 ALS2 AMY2A ANKRD17
ANKRD42 ANKRD53 ANKS1B ANO7 APOBEC3H ARFGAP1 ARFGAP2 ARHGAP28 ARHGAP36 ARHGAP39 ARHGAP44 ARHGAP9 ARID2 ARSL ASNS ASTN1 ASXL3 ATP1A4 ATP2C2 AVPR1A B3GLCT BAHCC1 BAHD1 BAZ2B BBX
BFSP1 BICC1 BICRA BLTP1 BRINP2 BTAF1 C2CD3 C3 C6 CA11 CABS1 CACNA1B CACNA1E CALHM5 CAPN7 CARD10 CATSPER1 CBX4 CC2D1A CCDC127 CCDC144A CCDC144BP CCDC158 CCDC50 CCDC62
CCDC88B CCR2 CD1C CD2AP CDC42BPG CDCA7 CDCA7L CDH23 CDH3 CDH9 CDK10 CEACAM5 CELSR1 CEP95 CETP CFAP46 CFAP53 CFAP70 CHD1 CHD7 CHIA CLCA2 CLCNKB CLEC1A CLIP2
CNGB1 CNNM3 CNOT3 CNTN2 CNTN5 COG2 COL15A1 COL19A1 COL21A1 COL24A1 COL5A1 COL6A5 COLGALT2 CORIN CPA5 CPAMD8 CR2 CRB1 CREM CRY1 CTNNAL1 CTRC CYP19A1 CYP2C18 DCLK1
DDR2 DEFB121 DGAT2L7P DISP2 DLL4 DMKN DNAH14 DNAH17 DNAH5 DNAH9 DNAJC10 DPP6 DUSP22 EEF1A2 EEFSEC EFCAB7 EGFR EIF2AK4 EIF3G ELN ENTREP3 EPG5 EPS8L3 ERLIN1 ETFB
EXD3 EXT2 EYA2 F13B FAM3B FAM86B2 FBN1 FGD5 FGF13 FGFBP1 FLAD1 FLG FLI1 FLNA FLNB FLRT2 FMR1 FOXG1 FPGS FREM1 FRG2C GABRA2 GABRA3 GABRB3 GALNT4
GIMAP8 GK2 GLDC GLI2 GLRA2 GLRA3 GLRB GLUL GML GNA12 GOLGA3 GPR171 GPT GPX3 GRAMD2A GRIA1 GRIN3A GRM3 GRM8 GSE1 GTF2IRD2B GTF3C2 GTF3C5 HCAR3 HDAC10
HEATR6 HK3 HLA-B HLA-DQB2 HLF HMGN1 HMX2 HSD3B2 IDH3G IDO2 IGSF1 IL17A IMMT INPP4A INPP5J INTS1 IPO11 IRAG1 IRGC ITGAV ITPR1 KAT2A KCNE4 KCNG4 KCNH7
KCTD7 KDM5A KIAA1210 KIAA1671 KLRK1 KRT15 KRT20 KRT32 KRT34 KRT74 KRT77 KRTAP10-3 KRTAP9-4 L3MBTL1 LAG3 LAMA5 LAMB4 LAMP1 LDHA LGR4 LHX5 LRIG1 LRP1B LRP2 LRRC66
LRRIQ4 LRRK2 LRRN2 LRSAM1 LY75 MAL MAML2 MAN2B2 MAP2K1 MAP3K21 MARK2 MATN4 MBD5 MBOAT4 MCM7 MGAM MGAT5B MMP24 MMRN2 MPHOSPH10 MPHOSPH9 MROH7 MSANTD1 MTUS2 MUC12
MUC15 MUC17 MUC4 MUC6 MXRA5 MYCBP2 MYH2 MYH6 MYO15A MYRIP MYT1 NAIP NBEAL1 NBEAL2 NBPF9 NCAPH2 NCBP1 NCK2 NCKAP5L NCOA6 NEBL NINL NKX2-8 NLRP4 NOBOX
NOS1 NOTCH4 NPAS1 NPPA NR5A2 NRAS NRXN1 ODF2 OGDHL OR14K1 OR1G1 OR1S2 OR2AE1 OR2AP1 OR2G6 OR2T2 OR2Y1 OR4A5 OR4C15 OR4L1 OR51A4 OR51L1 OR52E2 OR52E6 OR52N1
OR5A2 OR9A4 OTOG PACC1 PAOX PARP9 PBLD PCDH18 PCDHA1 PCDHA4 PCDHA5 PCDHAC2 PCDHB10 PCDHB15 PCDHB7 PCDHGA12 PCDHGA5 PCYOX1L PDCD11 PDGFRA PENK PGGHG PHC1 PHLDB2 PIK3CG
PIK3R3 PIK3R5 PLCB1 PLCB2 PLCB4 PLCE1 PLEC PLS1 PMM1 PMM2 PNCK POF1B POMT1 POTEF PPARD PPP1R7 PPP2R2C PRKCA PROX2 PRSS58 PSG11 PSMA7 PSMD9 PSME4 PTCH1
PTH1R PTK2B PTPN21 PTPRS PYGB QTRT1 RAB35 RAD18 RAD23B RAD51AP2 RAF1 RAPGEF2 RAPSN RBCK1 RBL1 RBM19 RBM26 REST REV1 RGS13 RGS8 RHOT1 RIN2 RPS6KA4 RPUSD2
RRM1 RUSC1 RUSC2 S1PR2 SALL2 SAMD4A SANBR SBF1 SCAPER SCN1A SCN7A SEL1L3 SELL SELP SERPINA3 SERPINA7 SERPINI1 SETD1A SETD6 SH3BP2 SH3GL2 SHANK2 SHISA9 SIGLEC12 SIGLEC6
SLC17A8 SLC22A14 SLC22A8 SLC24A4 SLC28A3 SLC5A1 SLC66A2 SLC6A18 SLCO1B3 SLFN5 SLX4 SMC1B SNX30 SON SORBS1 SORBS2 SP140L SPATA9 SPRED1 SPTBN5 SRSF5 STAT5A STOX2 STX5 SUN2
SYT1 TANC1 TBC1D1 TBL3 TBXAS1 TCHH TENM4 TET2 TEX15 TGM6 TGS1 THRAP3 THSD4 TICAM1 TIE1 TMEFF2 TMEM132D TMEM52B TMPRSS6 TNFRSF8 TNNC1 TPTE2 TRAF4 TRAK1 TRAPPC13
TREM2 TRIM26 TRPC6 TRRAP TSLIG3A TSPAN13 TSTD2 TTC27 TTC28 TTN UBC ULK1 USP19 USP30 USP32 USPL1 VIRMA XAGE5 YIPF7 ZBBX ZFHX4 ZFP2 ZNF112 ZNF146 ZNF286A
ZNF37A ZNF415 ZNF443 ZNF474 ZNF513 ZNF516 ZNF547 ZNF560 ZNF66 ZNF804A ZNF804B ZP1
